Gene list: phosphoprotein phosphatase activity (GO:0004721)
Species: Caenorhabditis elegans
Database: WormEnrichr library GO Molecular Function AutoRIF
Set type: genes linked to the term through PubMed papers that mention both

Genes (91):
age-1, air-2, arrd-17, ccep-290, cdc-25.1, cdc-25.2, cdc-25.3, cdf-1, cdf-2, cdk-1, cil-7, clh-3, cnb-1, cul-3, cya-1, cya-2, cyb-1, cyk-1, cyk-4, daf-14, daf-16, daf-2, daf-7, daf-8, dlk-1,
dnj-11, egl-1, fem-1, fem-2, fem-3, fog-3, fsn-1, glo-4, glr-1, gsp-1, gsp-2, hsp-90, igdb-2, kgb-1, let-502, let-92, lig-4, lin-23, lin-35, lin-45, lov-1, mbk-2, mei-1, mel-11, mel-26,
mig-2, mkk-4, mlc-4, nhx-2, nmy-1, nmy-2, pbo-1, pbo-4, pgl-1, pgl-3, pmk-3, ppfr-1, ppfr-4, pph-4.1, pph-4.2, pph-5, ppm-1.A, rec-8, rpm-1, scpl-1, sds-22, sep-1, ser-5, sir-2.1, ssup-72,
sur-6, sur-7, sydn-1, szy-2, tax-6, tra-1, tra-2, tra-3, ttn-1, unc-22, unc-44, unc-73, vhp-1, wee-1.3, zen-4, zyg-1
